Organism: Homo sapiens
Source: Enrichr library Rare Diseases AutoRIF ARCHS4 Predictions
Set type: genes associated with a disease
Resource: https://amp.pharm.mssm.edu/geneshot/

Genes (200):
SLC12A7, RAPGEF1, CAPNS1, NACC1, SF1, ZDHHC5, ILRUN, MOGS, CNOT12, ZNF592, PKP3, BCL9L, CAMTA2, MAN2C1, ARHGAP35, CHD3, ALS2CL, ZC3H7B, TRAF7, PRRC2A, H6PD, NFIC, ERF, TNS2, KDM2A,
AGPAT3, LENG8, SACK1H, WDR81, GIPC1, SCRIB, APH1A, CEP170B, BLTP2, INTS1, NPLOC4, MED25, ABHD2, CDC42BPG, ZNF865, ENGASE, HDAC7, TPCN1, CAPN15, FBRS, ZBTB4, WDTC1, IRF2BP1, HNRNPL, YBX3,
CSNK1G2, SEC16A, PHF2, TRIM8, ZBTB47, PLEKHM2, RP11-1212A22.1, RAI1, NEURL4, AKT1, PPP6R1, KDM5C, RPTOR, JUP, CPSF1, ZSWIM8, HNRNPUL1, DNAJC5, MYH14, AKT2, NOP9, OGDH, AQP3, MROH1, CUEDC1,
TNRC18, NHSL3, STEAP3, EIF4G1, CROCC, SH3GLB2, SBF1, ERGIC1, DVL1, ACIN1, HDLBP, EPN1, STIM1, MAFK, LRRC45, DNM2, KMT2B, CD81, TLE5, EEF2, CCDC78, ZNF768, MAPKAPK2, RXRA, B4GALNT3,
SRCAP, PIEZO1, DUS1L, PPP1R12C, SLC2A4RG, SLC38A10, MYO18A, BAG6, ZNF316, PPP1R16A, JAG2, CLUH, TMBIM1, TMEM259, CRACDL, ATXN7L3, MAZ, PTPN23, SKI, TMEM63A, PLXNB2, TNK2, MLXIP, TMEM250, ITPR3,
RALGDS, ANAPC2, EPAS1, MYO1C, ESRRA, CUL9, ZMIZ2, PHRF1, MAP3K6, ANXA11, NELFB, REXO1, NCOR2, EPHX1, FAM120A, FBRSL1, STRN4, AKT1S1, SREBF1, FLNB, PKD1P1, SLC4A2, MFN2, MINK1, SCAF1,
PCNX3, PWWP2B, FYCO1, ATN1, INPPL1, KIAA1671, TOM1L2, ESYT2, NUMA1, UPF1, FLII, SETD1A, NHERF2, ADAM15, SNRNP70, SRRM2, TMEM63B, FBXL19, PDXK, MGAT4B, CDC42BPB, MAVS, REPIN1, RP11-958N24.1, CELSR1,
KIF1C, SBNO2, CAPN1, BTBD2, GAK, UBE3C, STK11, PNPLA6, TAOK2, ACTN4, TBC1D9B, USF2, EML3, CENPB, NFE2L1, MLLT6, ATP2A2, MPRIP, MXD4, SGSM2, SORBS3, CIC, SYMPK, PRR12, INF2

Set: Sacral defect with anterior meningocele
